KRTAP13-3 (Homo sapiens): relations recorded in curated interaction databases

KRTAP13-3 interacts with AIRIM (IntAct/BioGRID) [PMID 32296183]; ANGEL2 (BioGRID) [PMID 33961781]; ATG9A (IntAct/BioGRID) [PMID 32296183]; ATXN1 (IntAct/BioGRID) [PMID 32296183]; C14orf119 (IntAct/BioGRID) [PMID 32296183]; CCDC102B (IntAct/BioGRID) [PMID 32296183]; CCDC120 (IntAct/BioGRID) [PMID 32296183]; CCDC57 (IntAct/BioGRID) [PMID 32296183]; CLIC3 (IntAct/BioGRID) [PMID 32296183]; COL8A1 (IntAct/BioGRID) [PMID 32296183]; CRYBA1 (IntAct/BioGRID) [PMID 32296183]; CRYBA2 (IntAct/BioGRID) [PMID 32296183]; CYSRT1 (IntAct/BioGRID) [PMID 32296183]; DNM2 (IntAct) [PMID 32814053]; DTX2 (IntAct/BioGRID) [PMID 32296183]; EFEMP2 (IntAct/BioGRID) [PMID 32296183]; FAH (IntAct/BioGRID) [PMID 32296183]; FAM136A (BioGRID) [PMID 33961781]; FOXH1 (IntAct/BioGRID) [PMID 32296183]; GATA2 (IntAct/BioGRID) [PMID 32296183]; GNE (IntAct/BioGRID) [PMID 32296183]; GPANK1 (IntAct/BioGRID) [PMID 32296183]; GPSM3 (IntAct/BioGRID) [PMID 32296183]; GRN (IntAct) [PMID 32814053]; GUCD1 (IntAct/BioGRID) [PMID 32296183].
KRTAP13-3 interacts with HEXIM2 (IntAct/BioGRID) [PMID 32296183]; HOXA1 (IntAct/BioGRID) [PMID 32296183]; HOXC8 (IntAct/BioGRID) [PMID 32296183]; HSD3B7 (IntAct/BioGRID) [PMID 32296183]; HSPA1A (BioGRID) [PMID 33961781]; HSPA1B (BioGRID) [PMID 33961781]; HSPA7 (BioGRID) [PMID 33961781]; HSPB1 (IntAct) [PMID 32814053]; HTRA2 (BioGRID) [PMID 33961781]; KCTD7 (IntAct/BioGRID) [PMID 32296183]; KCTD9 (IntAct/BioGRID) [PMID 32296183]; KIF1B (IntAct) [PMID 32814053]; KPRP (IntAct/BioGRID) [PMID 32296183]; KRT83 (IntAct/BioGRID) [PMID 32296183]; KRTAP10-1 (BioGRID) [PMID 32296183]; KRTAP10-11 (IntAct/BioGRID) [PMID 32296183]; KRTAP10-9 (BioGRID) [PMID 32296183]; KRTAP12-3 (IntAct/BioGRID) [PMID 32296183]; KRTAP3-1 (IntAct/BioGRID) [PMID 32296183]; KRTAP3-2 (IntAct/BioGRID) [PMID 32296183]; KRTAP5-11 (IntAct/BioGRID) [PMID 32296183]; KRTAP5-6 (IntAct/BioGRID) [PMID 32296183]; KRTAP9-2 (IntAct/BioGRID) [PMID 32296183]; KRTAP9-3 (IntAct/BioGRID) [PMID 32296183]; LNX1 (IntAct/BioGRID) [PMID 32296183].
KRTAP13-3 interacts with LONRF1 (IntAct/BioGRID) [PMID 32296183]; MGAT5B (BioGRID) [PMID 32296183]; MIPEP (BioGRID) [PMID 33961781]; MLX (IntAct/BioGRID) [PMID 32296183]; NBPF19 (BioGRID) [PMID 32296183]; NEK6 (IntAct/BioGRID) [PMID 32296183]; NOTCH2NLA (IntAct/BioGRID) [PMID 25416956, 32296183]; NOTCH2NLC (IntAct) [PMID 32296183]; OTX1 (IntAct/BioGRID) [PMID 32296183]; PABPC3 (BioGRID) [PMID 33961781]; PAX9 (IntAct/BioGRID) [PMID 32296183]; PCSK5 (IntAct/BioGRID) [PMID 32296183]; PDRG1 (BioGRID) [PMID 33961781]; PFDN1 (BioGRID) [PMID 33961781]; PFDN2 (BioGRID) [PMID 33961781]; PFDN4 (BioGRID) [PMID 33961781]; PFDN5 (BioGRID) [PMID 33961781]; PFDN6 (BioGRID) [PMID 33961781]; POU4F2 (IntAct/BioGRID) [PMID 32296183]; PRKN (IntAct) [PMID 32814053]; PSME3IP1 (BioGRID) [PMID 33961781]; R3HDM2 (IntAct/BioGRID) [PMID 32296183]; RBPMS (IntAct/BioGRID) [PMID 32296183]; RUNX1T1 (IntAct/BioGRID) [PMID 32296183]; SLIT1 (IntAct/BioGRID) [PMID 32296183].
KRTAP13-3 interacts with SMARCC1 (IntAct/BioGRID) [PMID 32296183]; SMN1 (IntAct) [PMID 32814053]; SMN2 (IntAct) [PMID 32814053]; SPAG8 (IntAct/BioGRID) [PMID 32296183]; SPRED1 (IntAct) [PMID 32814053]; SUPT6H (BioGRID) [PMID 33961781]; TCP11 (IntAct/BioGRID) [PMID 32296183]; TEKT4 (IntAct/BioGRID) [PMID 32296183]; TLE5 (IntAct/BioGRID) [PMID 32296183]; TLX3 (IntAct/BioGRID) [PMID 32296183]; TOLLIP (IntAct/BioGRID) [PMID 32296183]; TRIM59 (IntAct/BioGRID) [PMID 32296183]; TRIM68 (IntAct/BioGRID) [PMID 32296183]; TSSK3 (IntAct/BioGRID) [PMID 32296183]; UBL5 (IntAct/BioGRID) [PMID 32296183]; VBP1 (BioGRID) [PMID 33961781]; VWC2 (IntAct/BioGRID) [PMID 32296183]; WFS1 (IntAct) [PMID 32814053]; ZNF319 (IntAct/BioGRID) [PMID 32296183]; ZNF330 (IntAct/BioGRID) [PMID 32296183]; ZNF414 (IntAct/BioGRID) [PMID 32296183]; ZNF703 (BioGRID) [PMID 33961781].